Organism: Candida albicans SC5314
Source: Gene Ontology annotations
Aspect: cellular component
Evidence codes: IBA biological aspect of ancestor; IDA direct assay; IEA electronic annotation; IGI genetic interaction; ISA sequence alignment; ISS sequence or structural similarity

Genes annotated directly (7):
- SAC1 (phosphatidylinositol-3-phosphatase): located in, IDA PMID:32245626
- SEC61 (translocon subunit): located in, ISS PMID:15341916
- CWH41 (Cwh41p): located in, ISA PMID:17933909 | is active in, IBA
- SAR1 (Arf family GTPase): located in, ISS PMID:11921090
- ALK8 (Alk8p): located in, ISS PMID:11536334
- TSC13: located in, IGI with SGD:S000002173 PMID:20949076
- SPC3 (signal peptidase complex subunit): located in, ISS PMID:15300682

Genes annotated directly: located in, IEA | is active in, IBA (6):
- CAALFM_C111620WA (uncharacterized protein)
- CAALFM_C404180CA (uncharacterized protein)
- ERG9 (bifunctional farnesyl-diphosphate farnesyltransferase/squalene synthase)
- ERO1 (ER oxidoreductin)
- MCD4 (mannose-ethanolamine phosphotransferase)
- SEC62 (Sec63 complex subunit)

Genes annotated directly: located in, IEA (13):
CAALFM_C209780CA, CAALFM_C210010CA, CAALFM_C402420CA, CAALFM_C601210WA, CAALFM_C601370WA, CHO1, DPM2, ORM1, PMR1, PMT1, PMT2, PMT4, ZRC1

Genes annotated directly: is active in, IBA (91):
- ABG1 (Abg1p)
- ALG11 (alpha-1,2-mannosyltransferase)
- ALG5 (dolichyl-phosphate beta-glucosyltransferase)
- ALG6 (dolichyl-P-Glc:Man(9)GlcNAc(2)-PP-dolichol alpha-1,3-glucosyltransferase)
- ALG8 (dolichyl-P-Glc:Glc1Man(9)GlcNAc(2)-PP-dolichol alpha-1,3-glucosyltransferase)
- ALG9 (dolichyl-P-Man:Man(6)GlcNAc(2)-PP-dolichol alpha-1,2-mannosyltransferase)
- ARE2 (sterol acyltransferase)
- BIG1 (Big1p)
- CAALFM_C101400CA (sphinganine kinase)
- CAALFM_C102510WA (uncharacterized protein)
- CAALFM_C104280CA (GPI-anchor transamidase)
- CAALFM_C107440WA (uncharacterized protein)
- CAALFM_C111600WA (uncharacterized protein)
- CAALFM_C200790CA (diacylglycerol kinase)
- CAALFM_C202800WA (uncharacterized protein)
- CAALFM_C207810WA (uncharacterized protein)
- CAALFM_C209290WA (uncharacterized protein)
- CAALFM_C302690CA (dolichol kinase)
- CAALFM_C303760WA (diacylglycerol O-acyltransferase)
- CAALFM_C304360WA (uncharacterized protein)
- CAALFM_C304780CA (uncharacterized protein)
- CAALFM_C305280CA (uncharacterized protein)
- CAALFM_C305840WA (uncharacterized protein)
- CAALFM_C307130WA (cornichon family protein)
- CAALFM_C402240CA (uncharacterized protein)
- CAALFM_C404090CA (calnexin)
- CAALFM_C404980WA (uncharacterized protein)
- CAALFM_C502390CA (uncharacterized protein)
- CAALFM_C503430WA (uncharacterized protein)
- CAALFM_C505040WA (putative glycosylphosphatidylinositol-alpha 1,2 mannosyltransferase)
- CAALFM_C600710WA (uncharacterized protein)
- CAALFM_C600890WA (uncharacterized protein)
- CAALFM_C604100WA (phosphatidylinositol-binding protein)
- CAALFM_C604370WA (uncharacterized protein)
- CAALFM_C703040WA (uncharacterized protein)
- CAALFM_C703050WA (enoyl-CoA hydratase)
- CAALFM_CR03430WA (uncharacterized protein)
- CAALFM_CR04280CA (glycolipid translocation protein)
- CAALFM_CR05140WA (uncharacterized protein)
- CAALFM_CR05700CA (protein transporter YIF1)
- CAALFM_CR08470WA (uncharacterized protein)
- CAALFM_CR10810CA (uncharacterized protein)
- CDS1 (phosphatidate cytidylyltransferase)
- CHS7 (Chs7p)
- CSH3 (Csh3p)
- CYB5 (Cyb5p)
- DOA10
- DPM1 (dolichyl-phosphate beta-D-mannosyltransferase)
- DPM3 (Dpm3p)
- ECM39 (dolichyl-P-Man:Man(7)GlcNAc(2)-PP-dolichol alpha-1,6-mannosyltransferase)
- EMP46 (Emp46p)
- ERG24 (delta(14)-sterol reductase)
- ERG25 (methylsterol monooxygenase)
- ERG251 (Erg251p)
- ERG27 (3-keto-steroid reductase)
- ERG3 (C-5 sterol desaturase)
- ERG4 (delta(24(24(1)))-sterol reductase)
- ERV46 (Erv46p)
- FEN1 (fatty acid elongase)
- FEN12 (fatty acid elongase)
- GEF2 (Gef2p)
- GPI13 (mannose-ethanolamine phosphotransferase)
- GPI7 (mannose-ethanolamine phosphotransferase)
- GYP8 (Gyp8p)
- HLJ1 (type I HSP40 co-chaperone)
- HMG1 (hydroxymethylglutaryl-CoA reductase (NADPH))
- HUT1 (Hut1p)
- ICE2
- KAR5 (Kar5p)
- KRE6 (beta-glucan synthesis-associated protein)
- KRE62 (Kre62p)
- KSR1 (3-dehydrosphinganine reductase)
- NUS1
- OLE1 (stearoyl-CoA 9-desaturase)
- OLE2 (Ole2p)
- RCE1 (CAAX prenyl protease)
- ROT1 (Rot1p)
- SEC12 (Sec12p)
- SEC22 (SNAP receptor)
- SKN1 (Skn1p)
- SKN2 (Skn2p)
- SLY41 (Sly41p)
- SMP3 (glycosylphosphatidylinositol-alpha 1,2 mannosyltransferase)
- SPF1 (ion-transporting P-type ATPase)
- SRP101 (Signal recognition particle receptor subunit alpha)
- STE24 (zinc metalloprotease)
- SUR2 (sphingosine hydroxylase)
- VTI1 (v-SNARE protein)
- YBH3
- YDC1 (alkaline dihydroceramidase)
- YEA4 (Yea4p)

Further genes annotated to more specific terms (31):
CAALFM_C210790CA, CAALFM_C504550WA, OST1, CAALFM_C306750WA, CWH43, CAALFM_C703980WA, CAALFM_CR01490CA, CAALFM_C501410CA, GPI8, CAALFM_C702470CA, CAALFM_C402950CA, CDC48, GPI15, CAALFM_C109280WA, CAALFM_C500040CA, CAALFM_C403130WA, SSH1, CAALFM_C210200WA, CAALFM_C306410CA, WBP1, CAALFM_CR07660CA, CAALFM_CR02380CA, CAALFM_C505020CA, CAALFM_C404440WA, SPC2,
SEC63, GPI2, SPT14, CAALFM_CR00990WA, CAALFM_C503120WA, ECS3

GO term: endoplasmic reticulum membrane
The lipid bilayer surrounding the endoplasmic reticulum.
Identifier: GO:0005789
Synonyms: ER membrane
Parent terms: is a organelle membrane; part of nuclear outer membrane-endoplasmic reticulum membrane network; part of endoplasmic reticulum subcompartment
Child terms with annotated genes: glycosylphosphatidylinositol-N-acetylglucosaminyltransferase (GPI-GnT) complex (3); signal peptidase complex (3); oligosaccharyltransferase complex (5); rough endoplasmic reticulum membrane (8); VCP-NPL4-UFD1 AAA ATPase complex (2); GPI-anchor transamidase complex (4); UDP-N-acetylglucosamine transferase complex (1); EMC complex (6); lumenal side of endoplasmic reticulum membrane (1); perinuclear endoplasmic reticulum membrane (2)
